microRNA set: positive regulation of transcription from RNA polymerase II promoter involved in cellular response to chemical stimulus (GO:1901522)
Species: Homo sapiens
Database: miEAA, GO Annotations indirect mature

microRNAs (284):
hsa-miR-26b-5p, hsa-miR-8082, hsa-miR-3125, hsa-miR-5701, hsa-miR-186-5p, hsa-miR-23b-3p, hsa-miR-6715a-3p, hsa-miR-3153, hsa-miR-548f-5p, hsa-miR-1277-5p, hsa-miR-190a-3p, hsa-miR-559, hsa-miR-200a-3p, hsa-miR-182-5p, hsa-miR-6889-3p, hsa-miR-3692-3p, hsa-miR-373-3p, hsa-miR-485-5p, hsa-miR-1260b, hsa-miR-3666, hsa-miR-125a-5p, hsa-miR-3154, hsa-miR-4478, hsa-miR-888-5p, hsa-miR-34c-5p,
hsa-miR-548j-5p, hsa-miR-6779-5p, hsa-miR-223-5p, hsa-miR-1236-3p, hsa-miR-4477a, hsa-miR-5591-5p, hsa-miR-4742-3p, hsa-miR-4728-5p, hsa-miR-4511, hsa-miR-30a-3p, hsa-miR-19a-3p, hsa-miR-302a-5p, hsa-miR-16-5p, hsa-miR-4252, hsa-miR-4783-5p, hsa-miR-548a-5p, hsa-miR-30c-1-3p, hsa-miR-205-5p, hsa-miR-6808-5p, hsa-miR-6867-5p, hsa-miR-548ak, hsa-miR-18a-5p, hsa-miR-606, hsa-miR-146a-5p, hsa-miR-6715b-3p,
hsa-miR-130a-3p, hsa-miR-30c-5p, hsa-miR-3661, hsa-miR-27a-3p, hsa-miR-130b-3p, hsa-miR-548as-5p, hsa-miR-93-5p, hsa-miR-548bb-5p, hsa-miR-106b-5p, hsa-miR-6077, hsa-miR-3659, hsa-miR-30e-5p, hsa-miR-7515, hsa-miR-608, hsa-miR-3689a-3p, hsa-miR-6733-5p, hsa-miR-3609, hsa-miR-34b-3p, hsa-miR-144-3p, hsa-miR-3924, hsa-miR-548x-5p, hsa-miR-6866-5p, hsa-miR-20a-5p, hsa-miR-548aj-5p, hsa-miR-449a,
hsa-miR-6884-5p, hsa-miR-4436a, hsa-miR-5690, hsa-miR-6726-5p, hsa-miR-7106-5p, hsa-miR-329-5p, hsa-miR-7856-5p, hsa-miR-2052, hsa-miR-6756-5p, hsa-miR-8054, hsa-miR-4265, hsa-miR-940, hsa-miR-548t-5p, hsa-miR-920, hsa-miR-3117-3p, hsa-miR-203a-3p, hsa-miR-5000-3p, hsa-miR-6739-5p, hsa-miR-222-3p, hsa-miR-3916, hsa-miR-642b-5p, hsa-miR-30d-5p, hsa-miR-6881-3p, hsa-miR-199a-5p, hsa-miR-454-3p,
hsa-miR-6819-5p, hsa-miR-6788-5p, hsa-miR-338-3p, hsa-miR-450a-1-3p, hsa-miR-519b-3p, hsa-miR-103a-3p, hsa-miR-6737-5p, hsa-miR-8076, hsa-miR-548c-3p, hsa-miR-5582-3p, hsa-miR-6512-3p, hsa-miR-106b-3p, hsa-miR-548av-5p, hsa-miR-6883-3p, hsa-miR-301a-3p, hsa-miR-548w, hsa-miR-20b-5p, hsa-miR-6891-3p, hsa-miR-373-5p, hsa-miR-519c-3p, hsa-miR-4295, hsa-miR-4528, hsa-miR-30b-5p, hsa-miR-6072, hsa-miR-124-3p,
hsa-miR-320a-3p, hsa-miR-526b-3p, hsa-miR-4296, hsa-miR-628-3p, hsa-miR-4300, hsa-miR-21-3p, hsa-miR-4463, hsa-miR-1303, hsa-miR-548am-5p, hsa-miR-7-5p, hsa-miR-591, hsa-miR-4766-3p, hsa-miR-3162-3p, hsa-miR-497-5p, hsa-miR-4279, hsa-miR-548l, hsa-miR-30c-2-3p, hsa-miR-34a-3p, hsa-miR-631, hsa-miR-616-3p, hsa-miR-657, hsa-miR-3929, hsa-miR-505-5p, hsa-miR-505-3p, hsa-miR-890,
hsa-miR-377-5p, hsa-miR-1468-3p, hsa-miR-548ar-5p, hsa-miR-301b-3p, hsa-miR-548az-5p, hsa-miR-548ad-5p, hsa-miR-4649-3p, hsa-miR-548b-5p, hsa-miR-484, hsa-miR-6859-5p, hsa-miR-3161, hsa-miR-1273h-5p, hsa-miR-96-5p, hsa-miR-6747-5p, hsa-miR-6766-5p, hsa-miR-92a-3p, hsa-miR-449b-5p, hsa-miR-23a-3p, hsa-miR-5011-5p, hsa-miR-4651, hsa-miR-576-5p, hsa-miR-887-5p, hsa-miR-141-3p, hsa-miR-548au-5p, hsa-miR-4668-5p,
hsa-miR-548ah-5p, hsa-miR-5585-3p, hsa-miR-34a-5p, hsa-miR-4736, hsa-miR-26a-5p, hsa-miR-1827, hsa-miR-519d-3p, hsa-miR-30a-5p, hsa-miR-548p, hsa-miR-519a-3p, hsa-miR-665, hsa-miR-933, hsa-miR-125b-5p, hsa-miR-3133, hsa-miR-1261, hsa-miR-30b-3p, hsa-miR-548g-5p, hsa-miR-548h-5p, hsa-miR-3689c, hsa-miR-106a-5p, hsa-miR-8055, hsa-miR-145-5p, hsa-miR-195-5p, hsa-miR-216b-5p, hsa-miR-320b,
hsa-miR-548k, hsa-miR-8062, hsa-miR-218-5p, hsa-miR-6086, hsa-miR-135a-5p, hsa-miR-335-5p, hsa-miR-1304-5p, hsa-miR-616-5p, hsa-miR-4668-3p, hsa-miR-221-5p, hsa-miR-574-3p, hsa-miR-421, hsa-miR-548ab, hsa-miR-513a-5p, hsa-miR-655-5p, hsa-miR-342-5p, hsa-miR-6799-5p, hsa-miR-376c-3p, hsa-miR-6720-5p, hsa-miR-6893-5p, hsa-miR-3658, hsa-miR-483-3p, hsa-miR-299-3p, hsa-miR-154-5p, hsa-miR-6780a-5p,
hsa-miR-6721-5p, hsa-miR-511-3p, hsa-miR-155-5p, hsa-miR-3134, hsa-miR-548ap-5p, hsa-miR-27b-3p, hsa-miR-31-5p, hsa-miR-19b-3p, hsa-miR-3919, hsa-miR-548ae-5p, hsa-miR-204-5p, hsa-miR-452-5p, hsa-miR-17-5p, hsa-miR-548c-5p, hsa-miR-877-3p, hsa-miR-548i, hsa-miR-4799-5p, hsa-miR-149-3p, hsa-miR-548d-5p, hsa-miR-324-5p, hsa-miR-122b-3p, hsa-miR-144-5p, hsa-miR-574-5p, hsa-miR-670-3p, hsa-miR-6731-3p,
hsa-miR-3689b-3p, hsa-miR-4263, hsa-miR-4722-5p, hsa-miR-4768-3p, hsa-miR-548ay-5p, hsa-miR-423-5p, hsa-miR-877-5p, hsa-miR-4534, hsa-miR-6785-5p, hsa-miR-6812-5p, hsa-miR-599, hsa-miR-548aw, hsa-miR-7155-5p, hsa-miR-6770-5p, hsa-miR-675-3p, hsa-miR-548o-5p, hsa-miR-6883-5p, hsa-miR-548y, hsa-miR-653-5p, hsa-miR-7160-5p, hsa-miR-548a-3p, hsa-miR-551b-5p, hsa-miR-4322, hsa-miR-371b-5p, hsa-miR-135b-5p,
hsa-miR-4664-5p, hsa-miR-183-5p, hsa-miR-4797-5p, hsa-miR-433-3p, hsa-miR-224-5p, hsa-miR-548au-3p, hsa-miR-3160-3p, hsa-miR-548aq-5p, hsa-miR-6849-3p
